Organism: Homo sapiens
Source: DrugCentral

Targets (9):
- SHBG (sex hormone binding globulin): pKd 8.18; secreted
- SERPINA6 (serpin family A member 6): pKi 5; secreted
- HTR2B (5-hydroxytryptamine receptor 2B): pKi 5.062; gpcr
- ESR2 (estrogen receptor 2): pEC50 8.68; nuclear hormone receptor
- HSD17B1 (hydroxysteroid 17-beta dehydrogenase 1): pKi 8.52; enzyme
- SLC6A4 (solute carrier family 6 member 4): pKi 5.55; transporter
- CYP19A1 (cytochrome P450 family 19 subfamily A member 1): pKi 5.6; enzyme
- ESR1 (estrogen receptor 1): agonist; mechanism of action; pEC50 9.15; nuclear hormone receptor
- STS (steroid sulfatase): pIC50 4.29; enzyme

Compound: estrone
